# tizanidine

Organism: Homo sapiens
Source: DrugCentral

Targets (4):
- ADRA2A (adrenoceptor alpha 2A): agonist; mechanism of action; pEC50 7.07; gpcr
- ADRA2B (adrenoceptor alpha 2B): agonist; mechanism of action; gpcr
- ADRA2C (adrenoceptor alpha 2C): agonist; mechanism of action; pEC50 5.91; gpcr
- NISCH (nischarin): pKi 7.55; membrane receptor
